Organism: Homo sapiens
Source: Gene Ontology annotations
Aspect: biological process
Evidence codes: IBA biological aspect of ancestor; IDA direct assay

Genes annotated directly (2):
- RACK1 (receptor for activated C kinase 1): involved in, IBA
- SHFL (shiftless antiviral inhibitor of ribosomal frameshifting): involved in, IDA PMID:30682371

GO term: negative regulation of translational frameshifting
Any process that stops, prevents or reduces the frequency, rate or extent of translational frameshifting.
Identifier: GO:2001125
Parent terms: is a negative regulation of translational elongation; is a regulation of translational frameshifting
Regulates: negatively regulates translational frameshifting
